Organism: Mus musculus
Source: MSigDB 2026.2.Mm, Mammalian Phenotype Ontology

Members (5):
- Ephb1 (Eph receptor B1)
- Fezf2 (Fez family zinc finger 2)
- Magee2 (MAGE family member E2)
- Sema3b (sema domain, immunoglobulin domain (Ig), short basic domain, secreted, (semaphorin) 3B)
- Zg16 (zymogen granule protein 16)

Set: MP_INCREASED_ANTERIOR_COMMISSURE_SIZE
enlarged round bundle of nerve fibers that crosses the midline of the brain near the anterior limit of the third ventricle
Exact source: MP:0008228
